# SA node cell to atrial cardiac muscle cell communication

Organism: Rattus norvegicus
Source: Gene Ontology annotations
Aspect: biological process
Evidence codes: IEA electronic annotation; ISO sequence orthology

The process that mediates interactions between an SA node cardiomyocyte and its surroundings that contributes to the process of the SA node cardiomyocyte communicating with an atrial cardiomyocyte in cardiac conduction. Encompasses interactions such as signaling or attachment between one cell and another cell, between a cell and an extracellular matrix, or between a cell and any other aspect of its environment.

Genes annotated directly (1):
- Ank2 (ankyrin 2): involved in, IEA; ISO

Further genes annotated to more specific terms (7):
Scn3b, Hcn4, Gja5, Kcna5, Scn5a, Cacna1d, Cacna1g

Identifier: GO:0086070
Synonyms: SA node cardiac muscle cell to atrial cardiac muscle cell communication; SA node cardiomyocyte to atrial cardiomyocyte communication; SAN cardiomyocyte to atrial cardiomyocyte communication; sinoatrial node cardiomyocyte to atrial cardiomyocyte communication
Parent terms: is a cell communication involved in cardiac conduction
Child terms with annotated genes: SA node cell to atrial cardiac muscle cell signaling (8)
